phosphatidylglycerol metabolic process
Macaca mulatta, Gene Ontology annotations

The chemical reactions and pathways involving phosphatidylglycerols, any of a class of phospholipids in which the phosphatidyl group is esterified to the hydroxyl group of glycerol. They are important constituents of cell membranes.

Identifier: GO:0046471
Synonyms: phosphatidylglycerol metabolism
Parent terms: is a glycerophospholipid metabolic process
Child terms with annotated genes: phosphatidylglycerol biosynthetic process (4); cardiolipin metabolic process (8); phosphatidylglycerol catabolic process (1); phosphatidylglycerol acyl-chain remodeling (2)
Aspect: biological process
Evidence codes: IBA biological aspect of ancestor; IEA electronic annotation

Genes annotated directly (3):
- PLA2G15 (phospholipase A2 group XV): involved in, IEA
- PLA2G3 (phospholipase A2 group III): involved in, IEA
- ABCA3 (ATP binding cassette subfamily A member 3): involved in, IEA

Genes annotated directly: involved in, IBA; IEA (4):
PLA2G2E, LOC717517, PLA2G2D, PLA2G1B

Genes annotated directly: involved in, IBA (5):
- PLA2G2C (phospholipase A2 group IIC)
- PLA2G5 (phospholipase A2 group V)
- PLA2G2A (phospholipase A2 group IIA)
- OC90 (otoconin 90)
- PLA2G2F (phospholipase A2 group IIF)

Further genes annotated to more specific terms (11):
- HADHA (hydroxyacyl-CoA dehydrogenase trifunctional multienzyme complex subunit alpha)
- GPAM (glycerol-3-phosphate acyltransferase, mitochondrial)
- PLA2G6 (phospholipase A2 group VI)
- ABHD18 (abhydrolase domain containing 18)
- PTPMT1 (protein tyrosine phosphatase mitochondrial 1)
- PLA2G4A (phospholipase A2 group IVA)
- SERAC1 (serine active site containing 1)
- PNPLA8 (patatin like phospholipase domain containing 8)
- TAMM41 (TAM41 mitochondrial translocator assembly and maintenance homolog)
- TAFAZZIN (tafazzin, phospholipid-lysophospholipid transacylase)
- PGS1 (phosphatidylglycerophosphate synthase 1)
